TIFAB (Homo sapiens): relations recorded in curated interaction databases

TIFAB interacts with ACTN1 (IntAct) [PMID 32101751]; ADSL (IntAct) [PMID 32101751]; AFG3L2 (IntAct) [PMID 32101751]; AHCYL1 (IntAct) [PMID 32101751]; AIFM1 (IntAct) [PMID 32101751]; ANXA1 (IntAct) [PMID 32101751]; ANXA2 (IntAct) [PMID 32101751]; ASPRV1 (IntAct) [PMID 32101751]; ATL3 (IntAct) [PMID 32101751]; ATP1A1 (IntAct) [PMID 32101751]; ATP2A1 (IntAct) [PMID 32101751]; ATP2A2 (IntAct) [PMID 32101751]; AZGP1 (IntAct) [PMID 32101751]; BSG (IntAct) [PMID 32101751]; CALM1 (IntAct) [PMID 32101751]; CALML3 (IntAct) [PMID 32101751]; CANX (IntAct) [PMID 32101751]; CAPZA1 (IntAct) [PMID 32101751]; CCT6A (IntAct) [PMID 32101751]; COPS3 (IntAct) [PMID 32101751]; COPS4 (IntAct) [PMID 32101751]; CPD (IntAct) [PMID 32101751]; CPT1A (IntAct) [PMID 32101751]; CTPS1 (IntAct) [PMID 32101751]; DBR1 (IntAct) [PMID 32101751].
TIFAB interacts with DDX17 (IntAct) [PMID 32101751]; DDX21 (IntAct) [PMID 32101751]; DDX3X (IntAct) [PMID 32101751]; DOCK8 (IntAct) [PMID 32101751]; DSC2 (IntAct) [PMID 32101751]; EEF1G (IntAct) [PMID 32101751]; EIF4B (IntAct) [PMID 32101751]; EPPK1 (IntAct) [PMID 32101751]; ERO1A (IntAct) [PMID 32101751]; EVPL (IntAct) [PMID 32101751]; FABP5 (IntAct) [PMID 32101751]; FARSA (IntAct) [PMID 32101751]; G6PD (IntAct) [PMID 32101751]; GDI2 (IntAct) [PMID 32101751]; GEMIN8 (IntAct) [PMID 32101751]; GPS1 (IntAct) [PMID 32101751]; GSPT1 (IntAct) [PMID 32101751]; GSTP1 (IntAct) [PMID 32101751]; HADHA (IntAct) [PMID 32101751]; HDAC2 (IntAct) [PMID 32101751]; HECTD3 (IntAct) [PMID 32101751]; HSPB1 (IntAct) [PMID 32101751]; HSPH1 (IntAct) [PMID 32101751]; LBR (IntAct) [PMID 32101751]; LCP1 (IntAct) [PMID 32101751].
TIFAB interacts with LDHA (IntAct) [PMID 32101751]; LGALS3 (IntAct) [PMID 32101751]; LMNA (IntAct) [PMID 32101751]; LRPPRC (IntAct) [PMID 32101751]; MPO (IntAct) [PMID 32101751]; NCCRP1 (IntAct) [PMID 32101751]; NEU2 (IntAct) [PMID 32101751]; NME1 (IntAct) [PMID 32101751]; NSUN2 (IntAct) [PMID 32101751]; OGT (IntAct) [PMID 32101751]; OLA1 (IntAct) [PMID 32101751]; PARK7 (IntAct) [PMID 32101751]; PKP3 (IntAct) [PMID 32101751]; PLEC (IntAct) [PMID 32101751]; PPL (IntAct) [PMID 32101751]; PRDX2 (IntAct) [PMID 32101751]; PRDX3 (IntAct) [PMID 32101751]; PRDX6 (IntAct) [PMID 32101751]; PRKDC (IntAct) [PMID 32101751]; PSMC1 (IntAct) [PMID 32101751]; PSMD2 (IntAct) [PMID 32101751]; RAB2A (IntAct) [PMID 32101751]; RAB7A (IntAct) [PMID 32101751]; RCC2 (IntAct) [PMID 32101751]; RCL1 (IntAct) [PMID 32101751].
TIFAB interacts with RNH1 (IntAct) [PMID 32101751]; RPIA (IntAct) [PMID 32101751]; RTCB (IntAct) [PMID 32101751]; SAMHD1 (IntAct) [PMID 32101751]; SDHA (IntAct) [PMID 32101751]; SERPINB1 (IntAct) [PMID 32101751]; SERPINB5 (IntAct) [PMID 32101751]; SERPINB8 (IntAct) [PMID 32101751]; SLC25A4 (IntAct) [PMID 32101751]; SLC25A5 (IntAct) [PMID 32101751]; SRPRA (IntAct) [PMID 32101751]; SSR4 (IntAct) [PMID 32101751]; STRAP (IntAct) [PMID 32101751]; STT3A (IntAct) [PMID 32101751]; TET2 (IntAct) [PMID 32101751]; TFRC (IntAct) [PMID 32101751]; TIFA (IntAct/HPRD) [PMID 15047173, 32101751]; TMX3 (IntAct) [PMID 32101751]; TPM1 (IntAct) [PMID 32101751]; TRIM28 (IntAct) [PMID 32101751]; TRIM29 (IntAct) [PMID 32101751]; TUFM (IntAct) [PMID 32101751]; UBC (IntAct) [PMID 32101751]; UGGT1 (IntAct) [PMID 32101751]; USP15 (IntAct) [PMID 32101751].
TIFAB interacts with YOD1 (IntAct) [PMID 32101751].